Organism: Drosophila melanogaster
Source: Alliance of Genome Resources disease annotations
Evidence codes: IEA electronic annotation

Associated genes (1):
- heix (heixuedian): implicated via orthology, IEA based on UBIAD1 (Hsa), Ubiad1 (Mmu)

Disease: Schnyder corneal dystrophy
A stromal dystrophy that is characterized by abnormal deposition of cholesterol and phospholipids in the cornea and that has material basis in heterozygous mutation in the UBAID1 gene on chromosome 1p36.
Identifier: DOID:0060456
Synonyms: corneal dystrophy crystalline of Schnyder; crystalline stromal dystrophy; hereditary crystalline stromal dystrophy of Schnyder; SCCD; Schnyder crystalline corneal dystrophy
Parent terms: is a autosomal dominant disease; is a stromal dystrophy
